# inositol hexakisphosphate kinase activity (GO:0000828)

Organism: Mus musculus
Source: miEAA, GO Annotations indirect mature

microRNAs (5):
mmu-miR-149-5p, mmu-miR-181a-5p, mmu-miR-541-5p, mmu-miR-425-5p, mmu-miR-1264-3p
